Organism: Homo sapiens
Source: ChEA3 tissue library, circulatory
Content: genes co-expressed with the factor in samples of this tissue

Co-expressed genes (300):
ZNF557, ZNF451, PTBP2, ZNF611, ZNF562, ZNF440, MCM9, POLK, NAPG, RP11-307A17.2, AGO3, HAPSTR1, ZNF667, ZNF347, ZNF555, CEP97, ZNF788P, ZNF813, ZNF8, PALS2, BRWD1, INO80D, ZNF626, C12orf76, PAPOLG,
ZNF382, ARIH1, ZNF780A, MTO1, ZNF546, SMAD2, TYW5, ZNF850, ARID2, WHAMMP3, TMEM236, PDXDC2P, MMS22L, GPALPP1, ZNF383, FAM227A, LIN7C, ZNF28, PTCD3, GADL1, KIR3DX1, CTCFL, ADCY2, ZNF791, CCDC30,
SLC60A2, KIAA0825, ZNF529, HACE1, MCF2L2, SLC27A5, ZNF891, MPHOSPH9, SFXN2, ALG11, CROCCP3, CACUL1, INPP5B, ZNF714, TCEANC2, OTULIN, ZNF445, PTPN4, ZNF37BP, MORC3, ZNF431, STXBP4, SLC35A3, RP11-455G16.1, GPATCH2L,
TMEM67, PTEN, GLB1L3, GTF2IP7, ZNF225, LCOR, PIAS2, GDAP2, ZNF568, EXOSC6, ZNF141, UGT1A1, ASPA, PDE6A, RC3H1, SHPRH, ZNF808, ZNF101, ZFP14, PDS5B, KRABD5, ZNF674, SLC14A2, MRPL42, ALG10B,
ZNF566, SUZ12P1, CTDSPL2, TBC1D32, SAG, ABRAXAS1, ATAD2B, SCAND2P, AP4S1, USP45, ZNF493, AC156455.2, ZNF426, ZNF264, ZNF224, VCPIP1, UBE3D, POC1B, CEP57L1, USF3, PPP5D1P, ACSBG1, FAM221A, DNAJB14, LYRM7,
ZBTB25, ANGEL2, FOXN2, ZNF587, C5AR2, RBM12B, NIBAN3, ZNF234, MED13, ODF2L, HELB, SEC14L6, CTD-2554C21.2, ZNF527, ZNF200, CFAP221, SMAD4, TBL1XR1, ZNF506, INTS6, TOR1AIP2, PIK3C3, MAPKAPK5, DCUN1D1, ZNF573,
C4BPB, CTD-2245F17.3, CNTLN, ZNF570, RP11-646I6.3, RP11-381O7.3, AC008072.1, CTD-2311M21.2, CCDC66, TTC39B, ZKSCAN3, TAOK1, RP11-169L17.3, DCHS2, OLA1P3, METTL8, ELF2, KANSL1L, CHRNA7, ZNF708, VPS13C, ZNF766, ERBIN, GABPB2, LRIG2,
TNRC6B, MDM4, SLC35E3, ZNF283, DLEU1, ZNF429, ANKRD20A19P, PTAR1, ADGRF1, CYB5R5, USP15, THAP5, CYP4F8, MYO9A, AFG2A, ZNF774, ZNF638, ASB3, N4BP2, LCN15, ZNF665, ZNF100, DGKH, KCNA7, NPAT,
TMEM161B, ZNF252P, CEP350, KLRD1, ZBTB10, CA5B, ZYG11B, RO60, RIF1, ZNF814, RDH16, RP5-1000K24.2, TVP23A, RICTOR, PFN1P2, SLC71A3P, SERPINA10, SLC25A16, MEIOC, CFAP92, ZNF250, BDP1, GPR155, ZNF587B, ADH4,
ZFP82, PDE12, NPFFR1, TMEM116, NBEAL1, AL023806.1, C2orf81, ZNF844, CCDC125, ATXN3, FBXL20, CATSPER2, ZNF780B, HELZ, RP5-1063M23.3, ATRX, SACK1F, SAMD8, TULP4, KIAA2012, CRLF3, XRN1, LINS1, AP3B2, ZNF644,
ZNF675, SAR1B, FMR1, EFCAB5, AKR1B15, PRDM7, SNX13, ZNF124, DNAL1, FBXL4, CSMD3, MTHFD2L, HYCC2, RAPGEF6, ZNF37A, ZNG1A, ZNF292, CHRM5, FBXW7, RBAK, TAS2R30, ARMC8, CDKL5, GALR1, PUS7L,
DELEC1, SPATA6L, RPS6KA5, DICER1, AKAP9, SPN, ZNF7, ZFX, ZBP1, IYD, FAM47E, RP11-9J18.1, ZNF548, ZBTB20, CCDC171, RP11-632K20.7, RP11-226E21.4, ZNF490, RGMA, PARGP1, EFCAB6, GOLGA2P5, SETX, NANOG, SKIL

Transcription factor: ZNF765 (zinc finger protein 765)
